INTS11 (integrator complex subunit 11) (part 10 of 10)
Homo sapiens, GTRD 20.06

Method: at least one ChIP-seq meta-cluster of the factor in the promoter, -1000 to +100 bp from the transcription start site

Bound genes, continued:
SORBS2, EPN1, KIFC1, DNAAF1, FLAD1, ITPRID1, SNX7, FAM20A, KAZN, LSM14B, MIR1249, MRI1, PTPN1, ELF5, AC018761.2, UNC119B, ATG13, REG4, ENSG00000263963, ENSG00000254893, ENSG00000231703, WFIKKN1, AC079988.1, STARD13-AS, MTERF2,
INTS6L, ENSG00000184220, MASCRNA, C1QTNF5, ENSG00000230955, ENSG00000267905, TAT-AS1, XKR6, RARRES1, TMEM265, SLC30A9, ATOH8, LOC100419318, DNAJA1, LMTK3, PSMA1, TSTD1, ENSG00000275400, TBX5, CROCC2, FHIP2B, EMILIN2, XPO7, AC116025.2, SUMO2P16,
RPL7P30, CLDN11, C16orf89, SLC44A3-AS1, MAGI1-AS1, LINC00910, SLC44A1, LINC02212, LINC01780, RPL17P4, PDK1, BUD23, SNHG3, ENSG00000279908, AF124730.1, ENSG00000271129, GNAI3, ITGA9-AS1, APBB1IP, ENSG00000234017, SEC14L4, MRPL58, AP000769.2, PLEKHA5, FAM133GP,
ASTN2, PSMD7, ENSG00000225205, ENSG00000235513, HSCB, TACC3, PCK2, OTOP2, AC069280.1, GET4, ENSG00000229455, GRIN2C, POLG-DT, NTNG2, KCNT1, TTC29, COPG1, ANG, LEKR1, STK11, RNU6-1196P, TLR4, SRCIN1, ENSG00000273345, WNT7B,
BIRC5, RBPJ, TOPORS, DHPS, ENSG00000275198, PSMD13, AP001267.4, RN7SKP241, SCLY, LINC03065, CSNK2A2, PAQR9-AS1, SRRM3, SLC43A3, PRSS27, ERV3-1, NDUFAF2, SNRPB, LIFR, ENSG00000280347, ENSG00000279979, ERCC4, PAFAH2, CCDC38, ENSG00000280023,
LINC01210, ADAM22, BARHL2, ZMYM6, ZNF224, TDH-AS1, AC087276.2, GCH1, ENSG00000233396, ENSG00000226425, KREMEN2, CPVL-AS2, AC002480.4, PIK3R5, ENSG00000262402, FLJ36000, LINGO1-AS2, STK3, PRIM1, ERO1A, NIPSNAP1, ENSG00000232375, FAM86KP, USF1, TCEA2,
TMEM131L, ENSG00000254584, UNC119, RBM22P4, S100A11, LRRC8C, SLC7A4, ALKBH1, MOCS3, AC022784.3, EIF1B, MFF, KLHL28, ZNF790-AS1, DEPDC1, AC068533.3, GAS1RR, ENSG00000205312, NEMP1, PATL1, UBASH3B, WNT9B, POFUT2, BCLAF1, ENSG00000230409,
LINC02317, SLC6A3, L1CAM, ZNF436-AS1, RAB39A, FNDC5, GLYATL1, RNU4-82P, AF129408.1, ZBED8L, ENSG00000223935, ENSG00000228169, ISL1-DT, AF111169.2, DSG2, ADGRG4, LOC105370802, AC027763.2, ENSG00000283057, PDCD1, ABHD2, UFL1, SEPTIN9-DT, PPIA, ENSG00000248554,
SRPRA, WFDC6, AC105137.2, SSBP3, REN, ENSG00000267750, AC008825.1, COPS3, BDH1, TP73-AS2, AC132872.3, ENSG00000280426, KIZ, ENSG00000180610, ENSG00000235166, PSME3IP1, KIF1A, M1AP, GJC1, PRKAR2A, RPL23AP5, CRYBG1, RNF227, RHEX, ENSG00000260910,
ENSG00000229161, ENSG00000254080, AC108449.2, MIR3154, PCDHGA2, ADAMTS15, CD109, CRIPTO, ENSG00000244036, HCLS1, SPTSSB, MT-TF, ILDR2, AC015818.2, MIR7-2, ENSG00000275157, ENSG00000260184, CEP126, RNVU1-6, H3P43, ADPGK-AS1, TRMT10B, C16orf46-AS1, ARHGAP11B-DT, NCF2,
ENSG00000279656, ARF3, FAM168A, APEX2, ENSG00000267334, FTX, TXN2, FANCD2OS, APBA1, SENCR, TSTD2, ENSG00000240429, SCML4, VSIR, AP001437.1, CAND2, BICRA, ENSG00000250900, ZBTB2, SC5D, ENSG00000277694, TLN1, ENSG00000279450, GOLGA3, MAP2,
TYRO3, HEXD, ENSG00000231070, SYNCRIP, C1orf174, AC004520.1, IL17RB, POLR3DP1, SMIM10L1, ATP5MC3, AGTR1, TRAF6, ETV6, COL6A1, MTUS1-DT, ATF7, PTGES2-DT, CCDC3, AC008875.1, ATG14, SRBD1, FABP5, SDCBP2-AS1, ENSG00000256632, CBX6,
ZNF850-DT, ENSG00000232553, SHH, H3-5, MS4A13, ENSG00000259844, RIC3, MT-TP, PDHA1, GUCY1A2, LOC124900344, SEL1L, REEP2, ARID4B, NTRK2, TBC1D4, ENSG00000224334, ENSG00000173366, ENSG00000242953, RNY1P16, MAPRE3, AC245427.1, ARPC5, AC090826.2, XRCC2,
PDZD11, GDPD3, MIR499A, LOC124904669, SCIN, ACADL, DSCAM, ENSG00000250966, TP53BP2, LRRN2, AC011450.1, ENSG00000252139, MARCHF11, USP33, IGLVV-66, C6orf62, CPA1, DORIP1, PCAT19, OCIAD1, ENSG00000259098, MID2, ECEL1, FLYWCH2, COMT,
TM4SF19, TUBGCP3, CYFIP2, RAD51, DOCK8, ORAI2, CSAG1, GLI1, MICAL1, AKNAD1, PPP5D1P, PRKRA, AC008764.6, IMP4, SMIM20, EPDR1, ENSG00000250654, ZDHHC20, ENSG00000220204, ENSG00000235088, LYSET, ADAMTS14, SPINDOC, PPP1R15B, GUSBP1,
PIR, KYAT1, FAM86DP, SEMA6A, YRDC, AL512288.1, TUBE1, CTDP1-DT, LOC100422399, MAPK6-DT, SPACA9, GLYCTK, DCTN3, RANGAP1, ENSG00000236493, ENSG00000257674, ENSG00000267426, QRFPR, RNA5SP359, SMAD5, ENSG00000277599, RPL36P6, AC026471.1, NSMAF, NR3C1,
LINC02124, ZBTB8B, ENSG00000228616, AP001318.1, ENSG00000259349, RNU4-47P, NSL1, RRS1-DT, ZC3H15, ENSG00000236388, ENSG00000268669, HLA-B, SLC5A4-AS1, CHRNG, ATP6V1G2-DDX39B, MT-RNR2, RAP1GAP2, ENSG00000279755, IGDCC3, UBE3D, MIR4505, ENSG00000224014, HOMER1, TYMP, SPOCD1,
MC5R, ENSG00000270427, TSKU-AS1, GUCY1B1, CLDN16, BMAL1, LINC02902, CEP78, IGHV1-24, RN7SL371P, APOD, TENT5B, MYPOP, ENSG00000251215, CFAP210, LOC124907880, LINC02011, CLCF1, RPS13, TRIM59, CCER1, FUT4, PAX2, HSP90AA1, TNS4,
AL512598.1, AC015726.1, CES2, SOCS3-DT, ENSG00000279121, CXCL1, MFN2, B3GNT9, BTAF1, ENSG00000251322, ENSG00000239985, AC079610.1, TNNT1, WNT11, MIR573, TPX2, RAB40C, ADAMTSL3, SART1, TCHP, INSIG1, PSMG3-AS1, RETREG1-AS1, WDR17, MIIP,
SYT8, MTND5P25, AC007375.3, PRSS42P, ENSG00000259664, DES, LINC01132, TRIM80P, EDIL3-DT, SHROOM1, CCL2, SSR4P1, RPS2P52, SIX5, PLPP7, ENSG00000263503, FOXRED1, SCAT2, AL158071.4, HACD4, ENSG00000276859, ATF6B, ENSG00000234575, XPR1, SLC25A17,
AC026458.2, ANKDD1A, PPP2R2D, TAF15, LINC02418, CCDC28A-AS1, CNRIP1, ENSG00000253225, USP6NL-AS1, CYB5R1, SELENOOLP, CD7, RPL31P8, TSHR, NMNAT3, GRK5, AL031767.1, INHBB, ARL11, ANO8, CYB5R3, UBL7, SIMC1, AL139246.1, C13orf42,
ATP8A1, ELAPOR1, SMPDL3A, KRT18P24, ZNF252P-AS1, SOX5, ZNF425, RAD54L, LOC100128059, HACD1, RAB3D, HERPUD2, RHOBTB2-AS1, SH2B2, AC099343.2, TCTN3, HSDL1, C1QL3, ITGA1, ENSG00000242531, PTGR3, LOC124900266, ENSG00000253338, PLAG1P1, AC002310.2,
BCL3, FBXO31, RNPS1, STX10, SQOR, RASL12, DNAJC18, MAEL, HDAC8, ACAD9, UBE2D3, ENSG00000280020, ENSG00000230641, MT-TQ, ENSG00000223546, PPARGC1A, BRD9P1, ENSG00000249740, ATF3, CFAP36, ENSG00000279412, INTS11, SNX8, TMEM128, LINC02851,
WWTR1, ENSG00000270330, TRMT10C, ENSG00000205976, RTEL1P1, LETM1, IGLV3-21, CCDC137, MIR4294, C19orf81, THSD4, EFTUD2, RNU7-171P, SOX3, MIER1, GPRC5B, CCDC83, LOC93429, ENSG00000276965, ZSCAN25, CYP4V2, AL359636.1, TDRD3, LOC124902923, FBXO8,
CC2D2B, DTNA, MIR3663, OR2F1, PRKAG2, CNPPD1, AC008957.3, SLFN11, PFKFB3-AS1, OSBPL9, LINC00622, AL645941.3, HOXB2, MACC1, TTC1, ENSG00000249209, SPPL2A, RPL39L, MICOS10, MRPL44, TCAM1P, MIR210, S100A9, EBNA1BP2, DCAF13,
PRPF39-DT, AMDHD1, ENSG00000231588, GPR37, PFN1, POLR3B, TAF4B, FBXL17, LOC105370954, ENSG00000227660, FNIP2, LINC00670, PRKCQ-AS1, ENSG00000253481, C1GALT1, BICD1, ENSG00000262633, C16orf46, EP400P1, PCSK5, AC124283.1, TSPAN15, GPRC5C, MMP25, IFT56,
AC025259.1, ARHGAP28, CERS4, ANKRD42, AL355483.2, ZFYVE19, ENSG00000258290, LINC02105, AS3MT, PRKAR2A-AS1, RNY4, MXRA5, SNORD37, BAP1, DDX39B, ENSG00000250711, TCP11L1, LOC105371062, ENSG00000258465, CR1, HEMK1, COL19A1, ENSG00000249149, FSTL4, VPS13C,
CASC3, AC022400.2, AL512652.1, RAC2, CDC42EP5, CYLD, BMP2, PCDHGA8, ANKRD12, ENSG00000216966, COG2, BOLA2P3, H3C1, IL2RB, ARMC9, LOC115308161, KCTD21-AS1, DHRS4-AS1, NINJ2-AS1, ENSG00000279212, LOC124903852, ENSG00000264148, AL133499.1, ATP13A3, ENSG00000248503,
CYB5B, LINC02122, ENSG00000232454, C17orf107, ZNF300, IRF3, DCUN1D3, ENSG00000261886, SST, CRIM1-DT, WNK3, PDYN-AS1, PLP2, RNVU1-7, ENSG00000231294, TMBIM1, ABHD12B, ZNF431, ADCY4, LGR4, BBOX1, NPM1, ZNF540, ENSG00000254223, ADI1,
IFIT5, SMIM5, BST1, SPECC1L-ADORA2A, ENSG00000225398, MIR5191, AC013480.1, IGFBP4, RCN1, CYP4F11, CCDC91, FBXL14, HOXC12, ENSG00000279198, ASPHD2, ITFG1, TDRP, CPQ, ENSG00000251583, CYFIP1, ENSG00000257384, ENSG00000128438, ENSG00000274245, HOXB3, ENSG00000267385,
ENDOG, LOC100996660, HMX3, AC100827.3, ENSG00000259054, ENSG00000243044, LRRIQ1, POTEA, ARHGEF11, ZW10, LOC124903670, ENSG00000232065, TBC1D20, ENSG00000231304, AASDH, TRIR, ZNRD2, KIAA1143, ENSG00000278621, ENSG00000234518, ABCA4, KRT87P, DNAAF11, DOCK2, COL25A1-DT,
TSG101, BLACAT1, TRBV7-2, SRGAP2B, MRPL53, MIR2116, COX10, DPP10-AS1, PLCD1, ZNF175, SNORD14B, NPAT, CCNI, WDR4, ENSG00000227709, SMIM14-DT, TET2, ABCA8, ZNF630, AC012676.1, AC004263.1, PRRC2A, FIBIN, MDH1, STAT2,
ENSG00000278342, LDHC, SMUG1, HAND1, GPATCH4, PIH1D2, AL445685.1, ATRAID, BET1, TCAF1, STMN1, SEC22C, LINC01960, ACP3, ENSG00000256742, BOP1, LRRC37A5P, BHLHE22-AS1, PCYT1A, AC007728.3, HDAC4, CXCL2, ENSG00000260493, HBE1, ENSG00000223436,
PRPF40A, CDC16, ZDHHC2, TAP2, SLC12A4, AC010536.3, ENSG00000233292, ROBO1, RN7SL246P, MIR133B, AL138831.2, FOXJ2, AC012485.1, ENSG00000214826, FBXO45, FTH1P29, SENP6, LBHD2, NDUFB2, CACNB2, KLRG2, AC116036.2, PTPA, EPB41L4A, CHRND,
PGCKA1, ENSG00000251552, INPP5B, AC006058.3, NUP62, LBH, DSEL-AS1, ENSG00000261326, SLC29A2, SLC4A7, LIMS2, ENSG00000279283, ENSG00000261369, PTPN7, SEMA3D, CBX3, ENSG00000266036, H2BC7, CFLAR, SULT6B1, ANGEL1, LINC02160, PRMT6, LOC124906346, NHLRC2,
ZNF654, AC147067.2, HCFC1R1, ABL2, ELMO2, ADGRB3, AC074212.1, AC008115.3, RNVU1-24, NHSL3, ENSG00000236540, AP002768.1, RN7SKP11, KANSL3, RPS28, VPS28, AP001432.1, ENSG00000270966, PCNX1, TEX22, NFIL3, VPS13D, ARMH4, NUDCD2, GPAT3,
GJB1, TRBV6-3, MIR3678, SIRT4, QARS1, CREB5, AREG, TMEM150A, AL136360.2, STK17A, EVL, AC118755.1, JPT1, ENSG00000248015, MYG1, RMC1, ENTPD5, ENSG00000265342, CEACAM16-AS1, ARL14EP-DT, AC022966.1, HHLA1, ENSG00000247317, CSPG5, CCDC170,
AC117503.1, CYP11B2, TBC1D5, ANKUB1, INTS3, RN7SL211P, IGLV9-49, ENSG00000269458, EVC2, NSDHL, TSPAN18, ZSCAN16, LINC02356, EXOC8, LINC01606, RIN3, ENSG00000225422, SEMA7A, RNU4-57P, MIR4670, ACD, CXXC4, MCCD1, ENSG00000260274, SLC22A6,
MIR4497, AP001107.5, ENSG00000279243, COX4I1, SOCS2, SNORD48, ENSG00000259687, TGFA, MIR1231, CNOT1, CLCN4, PMS2P3, GABRE, LINC02749, RAP2B, AL356488.2, MMP23B, RAD54B, PCSK1, GBA1, HDDC2, ENSG00000259441, LINC02102, ENSG00000228986, SEPTIN2,
MFHAS1, H2AC7, UBE3B, RBM42, LOC102724023, ZNF717, RIC1, RPN1, ENSG00000217643, ENSG00000272645, HNRNPA3P7, LINC01148, BMP2K-DT, PSMC1, NIPA2, LBR, CREB3L2, SLC2A4RG, EVX1, ENSG00000203414, LOC124904522, ENSG00000254286, CCDC166, PENK-AS1, CIMIP2C,
PEX10, FAM161A, LIF-AS1, RNF8, COL7A1, TRAF3, LOC112267969, HNRNPA1P45, AC008574.1, PRKDC, RNA5SP357, NABP2, AC011500.3, RAB43, NAGA, RAB15, ENSG00000239408, EIF4G1, ARCN1, AOX1, AL139316.1, AC106037.3, MIR3143, MS4A7, ENSG00000253720,
GAR1, PHF21B, NOC4L, EOLA2, NAXD-AS1, ST14, LINC02569, FZD3, ENSG00000243085, PCM1, WDR53, CD83P1, DDX12B, C2-AS1, PPIF, TOGARAM2, PTPN5, IGFBP1, FHIT, ENSG00000278887, ENSG00000262434, RPSAP18, NAPRT, ZNF546, ZNF132,
ENSG00000258446, ZNG1B, SPCS3, PMS2P4, RIOK3, ZSWIM7, ENSG00000253819, ENSG00000235338, INSM2, IL12RB1, NCBP1, FOXD4, AL159153.1, ENSG00000198526, AC096536.2, ODAD4, MIR4492, MT-ND5, MED13, RN7SL266P, CDK2AP1, WHAMMP4, ARL8A, KLF15, TRAPPC2B,
AKR1B10, ATP6V1G2, SACS-AS1, LINC00244, BEST3, ESS2, ARSB, DANT2, CPED1, LINC00052, DSCR4, LINC01287, ATP5PDP1, ENSG00000228903, MIR27B, TRIM15, RNU5D-1, CPEB2-DT, LENG9, PPP3CA, ST3GAL1, SOS2, ARFIP2, ARAP2, ENSG00000226856,
AC080013.5, ENSG00000259205, DCHS2, LOC124900202, FERRY3, TUBB8P6, AC023300.1, TSPAN2, AC104985.2, CLPTM1L, EZH2, ATXN3L, PAX5, DDX28, NAV1, PCBP1-AS1, CD151, GREB1, AC012358.3, BBS9, LOC124905092, ZNF544, ENSG00000257622, KIF17, LINC01785,
ENSG00000226314, HLA-DMA, VLDLR-AS1, RTN1, LOC124901619, RBM12B, LEO1, ENSG00000223897, RN7SL12P, DPYSL2, ENSG00000257935, ENSG00000225008, ENSG00000213069, ENSG00000258128, OCLN, CCN3, MIR6794, ENSG00000214018, EXOSC5, RASSF1-AS1, TMEM86B, KIF15, NRL, RBKS, GARS1,
LINC00454, LOC124900217, ENSG00000259784, SAFB, ENSG00000281656, LOC100129434, KRT8P44, PRDX1, ENSG00000255966, GPHRA, ENSG00000206120, ISLR2, ENSG00000278963, GOLGA4-AS1, C7orf25, DYNLL2-DT, ENSG00000236382, AC108449.3, ZFP90, MTRR, MATN3, OR4E2, KDM5B, POLR2B, ID2,
CCSER1, THAP9, VPS37A, ETV7, ELF1, PNMT, LINC01290, CYP4F2, CALU, AC104063.1, ENSG00000280544, ENSG00000268279, NUDT9, AC027449.1, ENSG00000266885, SLC6A13, SSBL5P, SLC46A2, ST8SIA4, ENSG00000258870, RIPOR3-AS1, HOXA11-AS, RRP12, CHST8, AL356740.3,
BDKRB2, GNA11, LOC124900430, RHOBTB3, VCP, SDK1, SLC7A6, MME, WDR13, PIGU, MTCO1P30, DROSHA, AC093459.1, NTF3, ENSG00000270719, SEC24D, ENSG00000259717, SRSF3, MIR3138, MT1M, CCDC181, HSP90B1, CDK14, LINC02864, DIXDC1,
TTC39C-AS1, ENSG00000262408, GCNT3, TMEM86A, LSMEM1, BTG2-DT, PLOD1, RN7SL434P, RAMP3, ARL8BP1, EXT2, BTG3, HABP4, KRT33A, SLC25A39P2, MIR151A, ENSG00000219294, HCG15, ENSG00000233183, HOXD9, PCGF3, LRIG1, CCDC85C, TEX261, AC092535.4,
ENSG00000273612, ENSG00000240002, YPEL1, CYP2A7, MYT1, HDGF, GDF11, NDFIP2-AS1, SLC8A1, MAGEE1, POLDIP3, GIHCG, STAG3, ARVCF, ENSG00000176700, AC009088.3, ZNF251, SELENOF, ENSG00000256844, RNA5SP124, SEMA4D, PSMC1P2, FAM217A, MAGEB17, LMNTD2-AS1,
RGL4, ENSG00000266904, GPSM3, RNA5SP18, TARS3, ODAD3, MACROD2, MIR7974, ENSG00000258503, YPEL3, ENSG00000253271, ZNF672, PDIK1L, AC009097.2, ENSG00000220483, UBE2V2P4, ENSG00000206828, AC011484.1, LTC4S, DYRK4, ZNF222, MT-ND1, MIR27A, ENSG00000267799, ENSG00000231228,
AL022328.3, AL137026.1, AC079949.2, HNRNPC, AL445288.1, PTPN23, NRG3, PSD4, AP005264.1, SPOPL, AP003119.3, ZMIZ1, UPB1, CCDC14, EMP2, TNRC6B, LOC102724178, AC104316.2, ENSG00000279813, CHL1, ENSG00000237685, LOC105274304, HMGN1P15, LINC03125, ACYP2,
PARGP1, ISYNA1, HYAL1, ENSG00000275589, AL022328.1, CPSF7, ZNF475, ENSG00000242352, H3Y2, RNU6-558P, POLR2J2, SLC5A3, AC007686.3, MTIF3, AD000671.3, ENSG00000249189, ZNF266, ENSG00000223377, ENSG00000248337, ENSG00000176812, CASP10, SYDE1, PRMT8, AC138028.5, CHMP2A,
NT5M, ITGB4, EPHA1, TTC12, TRAJ30, IWS1, LOC339666, DSTYK, ENSG00000237955, ENSG00000266648, RPL21, HDGFL3, MRS2P1, LOC105372435, BZW2, VWDE, HNRNPA1, SNX29P2, TBC1D9B, SPMIP10, ENSG00000223691, ILF3, POLA1, TMEM106C, HES7,
CTSK, BRINP1, ANPEP, ACACA, CA2, HYOU1, FAM114A2, OTOP1, HERC2P2, ENSG00000214132, SFT2D1, RNU6-1013P, POLD3, PPP1R12A-AS1, ZNF512, RAD51B, ENSG00000125514, PIK3R5-DT, AC007527.1, IL26, ACLY, AP3S2, CFL1, TTC33, LOC100288172,
H2BC13, EEF1AKMT2, TUBB6, ENSG00000230339, CCDC22, LASP1, PPP1R26P1, NUTF2, RRBP1, RNU4-1, NRSN2, C11orf97, NPNT, ENSG00000223734, KHDC1, NFIA-AS1, AL034546.1, SLC2A11, KCTD11, H3P3, ENSG00000270405, LRRC59, ENSG00000231793, RNU6-406P, LINC02461,
FSAF1, FGF10, MRS2, FAR2, ZBED5, CA4, GTSE1-DT, ZNF548, ENSG00000229143, ENSG00000253541, RWDD3, SMPD3, ENSG00000206090, AL109976.1, ENSG00000214439, EMC3, LTK, BTBD17, SLC19A1, LIMS1, LRRK1, KRABD3, PDCD10, DGKH, CARHSP1-DT,
TESC, RNFT1, PLAAT4, AFF4, HIGD1A, BASP1-AS1, ACOT4, TSPAN19, SFRP4, TMEM150B, RN7SL35P, NME5, ENSG00000278901, DNAJC8, PTK2B, TSPY26P, SNAI3, ZNF678, OGFOD2, CASC11, MED23, CHCT1, ENSG00000225813, PLA2G12A, ENSG00000270745,
CCDC68, FBP1, RNU6-486P, RBMS3, C2, GCN1, FMC1, IQCB1, EHBP1-AS1, SMTNL1, DNAJB5-DT, ENOSF1, MBTPS2, ARHGAP39, POLE, SELENOS, GFPT2, TEX38, DHX15, TOP1, ATP5F1B, AQP12B, MRPL51, SOX13, C16orf95-DT,
ENSG00000230997, SPTB, ENSG00000224321, TUBB2B, ZNF490, CAPNS1, MTND5P11, SIX3-AS1, KCNC4, ENSG00000214265, FTHL18P, CPSF1, ENSG00000234061, TLE3, PRELID3A, COLCA1, AC117498.1, AL022313.2, ENSG00000247872, AC000035.1, CALHM1, ENSG00000254502, RHOV, EFCAB11, LRRTM1,
HAUS1, CCDC107, STARD4, AC021016.3, CD244, AC006027.1, BAIAP2-DT, ATP5F1C, ENSG00000145979, KRT7, SP9, UQCC2, SIPA1, FAM66B, MANEAL, AC024267.6, RNU6-660P, COL23A1, ENSG00000260908, PDSS1, MIR4462, RXFP3, YBEY, IGHJ3, ENSG00000249141,
ENSG00000251348, MKNK1, ATRNL1, CYTL1, ZNF8-ERVK3-1, GALT, ENSG00000226987, GNG5, PCOLCE2, S100A8, PSMG1, ZNF529-AS1, NIP7, NOP16, LOC124903808, ENSG00000213159, CHKA, ENSG00000256790, AC116351.2, SMG1P3, NRF1, TBC1D8-AS1, ENSG00000260892, NKAPL, RPL10P2,
CLCN3P1, ATP5PO, MIR31HG, LDHB, BRCA2, ENSG00000253606, ZNF271P, NPHP3-ACAD11, ENSG00000266575, LINC00237, AC092162.2, CDR2L, SASS6, ENSG00000255182, PODN, TMED8, NINL, RASIP1, TRGV3, MTMR9LP, INSL4, URB2, ENSG00000253111, ENSG00000276975, CDK8,
AC145207.7, ENSG00000198580, CREG1, ENSG00000225302, UBL3, SMIM22, RPL13AP18, NT5C3AP1, ESPL1, ENSG00000254706, AL356441.1, RNF141, RN7SL683P, UXT, AC117394.2, LINC00896, ENSG00000266009, ENSG00000215381, RIPPLY1, PHLDA1-AS1, ENSG00000260861, FARSA, AAK1, ABCC4, HAMP,
MTMR8, AURKA, HAL, MED31, ENSG00000239569, PRH1-PRR4, JAK3, ARHGEF17-AS1, RASSF5, AL662797.1, SECISBP2, PCGF5, ENSG00000279581, AC093627.3, SNHG20, HDLBP, ZNF609, SNX13, ENSG00000217950, ZNF571-AS1, ENSG00000271466, DTL, IGHVII-30-1, MTCO3P23, CCPG1,
ENSG00000266907, GPATCH3, WNT16, MTMR11, PLXNC1-AS1, FAM41C, SEPSECS, RN7SL784P, MRPL40, TFAP2A, ENSG00000275811, TTYH2, PEX26, ENSG00000176124, SCPEP1, ARRDC5, ADAM28, NADK2, ENSG00000252410, TMEM8B, ENSG00000274740, DDX1, AC006372.2, STPG1, ENSG00000267148,
LINC01933, SMOC1, SLC37A4, NUDC, NEPRO-AS1, ENSG00000264031, IL15RA, GPHRB, ENSG00000213036, MIR518B, ZNF502, ENSG00000269590, TPD52, PKP1, B3GALT4, RPS17, ACTG1, LRRC9, ENSG00000236200, ENSG00000230865, ENSG00000248740, AC009159.1, CTU2, TFF3, PTRH2,
AC011586.1, KALRN, CYTH3, ENSG00000279491, ENSG00000258679, ENSG00000275131, PCDH20, CCR5AS, LINC03025, C1S, NEUID, GRIN1, LOC100288123, STAC2, LTBP1, LINC01231, HOXA6, IFTAP, PRMT2IP, CMAHP, ZNF567, RN7SKP22, MAP3K21, ZNF22-AS1, ENSG00000280266,
ENSG00000206549, AHCYL1, ENSG00000234709, LZTS3, MNS1, NOS2P4, BABAM1, SYT16, ENSG00000238166, CDV3, EMX1, PRKCQ, SNAP25, USP6, AC092336.1, SDHAP3, SPIN1, EVA1C, STRAP, TEX9, COL28A1, LOC124900379, AC087289.2, TGFBR1, HAUS2,
ERO1B, MEF2C, LOC101927661, ENSG00000257159, TTC22, LINC01843, FRMD6-AS1, TMEM161A, AC016738.1, FKBPL, ENSG00000250061, ENSG00000248668, AC116903.1, ENSG00000278513, MGST2, AC005609.2, H2BC16P, ARHGEF9, A4GNT, ENSG00000254183, ERCC1, DLL4, LOC124900285, ROM1, NUDT22,
SQSTM1, ENSG00000227845, THEM4, LYPLA2, NR5A2, FHIP1A-DT, HMGN1P33, PIK3CG, MAP7D1, ARID4A, SRCAP-AS1, EGR3, EHD3, ENSG00000265099, GPR68, HECW1, LOC729732, AF131215.2, CKM, ENSG00000238123, TRIM31, LINC02055, WDR44, AC011445.1, CYP2F1,
PRELID3B, TMEM179B, ENSG00000276189, ENSG00000236963, ZFAND4, MGAT1, CARD6, LRIG2, CYYR1, ENSG00000237130, ENSG00000228015, IVNS1ABP, DSCR8, ST6GAL1, KCNJ15, POLE4, LMNTD2, AL591643.1, AC137894.1, ADCY2, RNF216, AC022188.1, LRRC32, NDUFA3P2, CALCRL,
H4C13, MMP17, IRAK3, STX5, LRRC47, CCDC18, SETD1A, PDS5A, AZIN2, TUBG2, ENSG00000258704, VPS11, PIK3C2A, RTN4, SLC15A1, CATIP-AS2, MESD, NOA1, LINC00926, TSPAN31, ATPAF2, LINC02800, ZMYND10, SUSD5, SLC30A6,
AC003986.1, AL137802.2, STIMATE-MUSTN1, NUP98, IFT22, EDDM13, ZNF252P, LINC01587, MAPK9-DT, GLRA1, PREB, IQSEC3P2, ETNK1-DT, GTF2IP12, CIPC, MTA1, AKAP1-DT, ANO3, ENSG00000279286, RNASEH2C, GUSBP5, ENSG00000236683, XPC, SGCB, SNORD66,
GBP5, PHF20L1, TMED7, ENSG00000273025, ENSG00000277496, KLHL31, SCAMP1-AS1, NRCAM, RGL1, ALOX12B, HARS2, AC104187.1, CAMP, ENSG00000171714, SLC9B1, ENSG00000268849, NEK2, GDF15, BTBD1, ENSG00000231744, AC079313.2, HOXC6, RNA5SP418, ZNF182, TRGV9,
PMEL, LINC01203, PDHB, AC004461.2, TLK2, NTRK1, ENSG00000231160, ENSG00000268744, H2BC11, YBX3, RAB19, AC008060.4, OR2Z1, ENSG00000250329, PHKG2, AC006450.1, SLC68A1, CA7, LOC101927269, PFDN5, ZNF23, RNU6-605P, AC005544.1, NIF3L1, ENSG00000261832,
MYO1F, VRK2, LOC124904695, HCG9, PIH1D1, HSPB7, CHRM1-AS1, ENSG00000228305, HTRA4, RNF24, SETD9, CSN1S2AP, LOC375196, SBF1, ZBED11, TXNDC16, SFXN2, TERF2, PIWIL3, DHX40, N4BP3, DTNB, AC135388.1, ENSG00000264488, CDKN1C,
HCN4, HAUS5, MARK4, PCBP1, LPIN2, EML1, BKGD, ENSG00000269304, ENSG00000279775, ENSG00000223791, FAM66C, PPP1R2B, USP28, ENSG00000178882, LOC102723413, TMED9, TDRD12, ENSG00000259251, PDP2, VWA7, ANLN, RNU6-393P, LOC613206, ENSG00000226435, MXD3,
NEURL3, SLC16A11, EMSY-DT, LOC101929308, AP001269.4, GABBR2, AC112484.1, CDK13, RNVU1-3, POLA2, ENSG00000231296, LINC01686, DNAJB4, ENSG00000261067, KIF3C, PBX2, RAB32, TMEM95, USP36, ENSG00000260173, SLC1A7, CPSF6, TMEM132D, MSC, LOC124907725,
SRSF6, KIDINS220, AC100791.1, TUBB8P7, UNC93B1, SCCPDH, ABCD4, SHISAL2A, UCN, ENSG00000248641, MTRES1P2, MFSD6L, MYOM2, METTL22, RAI2, FLVCR1, ENSG00000186940, EBP, TBX15, UBXN6, MIR6823, AC006111.1, NELFE, MYH7B, ENSG00000264545,
CPLX1, ENSG00000228323, PLA2G4C, AC100797.1, RICTOR, PPA1, ENSG00000250522, ENSG00000262262, PLPP4, DNPEP-AS1, AQP4-AS1, EGFLAM, SMG9, AC087741.1, ENSG00000241255, CMTM8, ENSG00000260735, ENSG00000280416, RAB2A, ALYREF, LANCL1, AXL, RSPH3, LOC388282, MIR8078,
CDK5, CARD8, NT5DC1, MVD, CHI3L1, ENSG00000260776, AL391097.2, MGME1, DENND10, MIR3197, URB1, ENSG00000255700, DDB1, OR51P1P, SMAD3, CENPB, HOXB7, SCAF4, MPC1L, CENPQ, LMNA, PKP3, OR52E2, ENSG00000279836, ACADM,
AL021707.8, ENSG00000228960, ENSG00000283663, LIMD2, BRPF3, AC003988.1, SRGAP2, GPM6B, MAP2K2, TSR1, MAP3K11, GFUS, FEM1C, PCSK7, PRDM15, AL021937.4, ENSG00000270532, MCHR1, CARD10, ENSG00000226510, PDGFRB, MYCN, UNC13A, ANKEF1, CMKLR2,
RBPJL, ENSG00000244193, ENSG00000248336, KCTD3, SUFU, AC011461.1, AC005785.1, ENSG00000229037, SACK1H, ACTR6, AP005137.2, ANKFY1, UBE2K, ENSG00000278998, FBXO16, DCPH1, ENSG00000204121, UCK2, HSP90AB1, ZBED2, ENSG00000225510, AC124276.1, LMBRD2, NDUFB5, HAO2,
OR10B1P, COX8C, TBC1D8, ENSG00000257883, GLRB, FAM228A, PI4KA, MIR378D2HG, TMEM89, ENSG00000119812, SLC12A7, AC134312.6, RPS2P29, MED11, CHSY1, ENSG00000228065, ENSG00000251593, ENSG00000253477, SRRM2-AS1, ENSG00000223714, ATP6V0D1, ARK2N, ENSG00000254973, LINC00330, UBALD1,
KRT33B, KIF26A, ENSG00000278881, TACR1, DZIP3, TUBA1B, AC087501.4, CHCHD1, TNPO2, IGLV2-11, MAN1C1, SCNN1B, TADA3, ENSG00000229666, SIGLEC10, MIR22HG, BAG6, PPP4R3B-DT, HSD17B1P1, SEPTIN4-AS1, ENSG00000256221, LOC101927993, ZNF76, COL18A1, PGM3,
MAPKAPK3, ENSG00000175170, RNU6-929P, MIR4477A, ENSG00000270344, GNPNAT1, PFN4, SLC20A2, ENSG00000283233, LINC03009, CDH4-AS2, ENSG00000248767, CCDC188, SHLD2, ARL4A, ENSG00000239911, ZNF430, FARSB, LRRD1, KC6, ETS1, VPS37C, LINC02028, AC063943.1, SNRNP25,
ACOT13, PPP2CA, AL356289.1, GNB2, ACVR2B, ENSG00000259372, ENSG00000236375, LINC01956, PPARGC1B, PSMB7, SERPINA1, ENSG00000270874, NPM2, RPL31P10, ZNF621, SLC22A31, TJP2, ANGPTL4, RREB1, RPP38-DT, BLOC1S6, RBMS2, LONP1, RPS16P8, SLC25A39,
RNU6-990P, ENSG00000273734, ENSG00000283352, GOLGB1, ENSG00000259060, PPP1R9B, PDLIM4, ANXA2R-AS1, PRKCG, MTX2, HCG4P8, ENSG00000218890, ENSG00000269151, ENSG00000255234, AL021707.6, ENSG00000281937, ASNSD1, TMEM239, ENSG00000239218, CYP2E1, ENSG00000257681, FANCD2, TEP1, ENSG00000259066, PIP4K2A,
C1RL-AS1, CEL, ARID1A, POU2F2, GLI2, GTF3C2-AS1, LINC01671, ATP5F1D, MIR1827, AC004466.2, CYTH2, MIRLET7I, CDADC1, SLC41A3, CHCHD2P1, MEX3D, ZFX-AS1, LRRC15, TAS2R41, AC009088.1, PRKAR1B-AS1, LOC124900560, LINC02613, KIFC2, TRAPPC6B,
ENSG00000260005, MTCH1, TOP1MT, CSAG4, ENSG00000215158, DSEL, DYRK1B, SAR1B, LINC02609, CCNL2, LRRC37B, LINC02579, AL160313.1, DDX5, MZB1, LRRC3-DT, AMBP, CIMIP6, CYP1B1-AS1, AKAP17A, ENSG00000283224, LINC00707, AC131971.1, ENSG00000254618, NCOR1,
ENSG00000283519, RRAS, AC106739.1, EPPK1, MIR4777, FLI1, SNORA40C, CD70, ENSG00000226028, CCDC17, MTCO1P4, AC137932.3, ENSG00000282940, ZNF319, CELSR2, IZUMO4, AP002802.1, LAGE3, KCNH1, OXCT1, SLC6A19, SMPD4, MIR4730, TRAF7, SOS1,
IL23A, SMYD2, AC010894.3, SLC31A1, SOD1P3, BRD4, GYPC, TRAPPC13, CHN1, FBXW5, PRSS58, EEIG1, GNRHR2, ANKRD17, ENSG00000269243, TBR1, ARHGDIG, LOC107985688, ATP5MC1, PARP10, ENSG00000228398, PSMB2, NOP56, TCEANC2, PPBPP1,
RUVBL2, ENSG00000279940, PDE9A, ENO2, ATP6V1D, AC093821.1, ENSG00000254887, PYGM, ENSG00000229068, ENSG00000166848, SLC27A6, CTSA, ENSG00000270690, PAFAH1B2, TXNDC9, AL034428.1, ENSG00000276670, ENTPD7, SCMH1, PTPRH, AC005597.1, ENSG00000235674, RANBP17, STUB1, FRZB,
PRR16, TIGD4, LINC02674, FRAS1, ENSG00000271938, PHRF1, ICAM4-AS1, AHR, AGPS-DT, ENSG00000228019, PGLS, AC010542.2, C2orf68, PLAA, LPP-AS2, SEMA4F, TMEM220-AS1, ZFR2, ENSG00000236567, ENSG00000258741, OGDH, SEPTIN3, ENSG00000224324, CRYZL1, STARD3,
DIABLO, FAM216A, LINC00208, KDF1, SPMIP5, POTEH, AC018731.1, LOC100130612, GRIP1, CEROX1, NOVA1, OSBPL6, ENSG00000250316, NEUROD4, AC245052.1, CXXC1, TRIM23, AC011503.2, BDP1, LINC01348, EFHC1, S100A16, GNG13, TDRD10, ZNF850,
MIR5708, PSMB5, MUL1, MED27, ENSG00000279334, OSBPL1A, IGFL4, FTCD, FAM76AP1, AP000892.1, EPB41L4A-DT, EMC1, BMP8A, TENT5C-DT, UROD, GJD2-DT, ENSG00000223475, PFKFB2, ENSG00000232605, SNORD54, FOXD4L5, HECTD2, PPP1R1AP1, BBLN, GPIHBP1,
FBLN1, BAIAP2L1, MAPKAPK5-AS1, EPHB4, FTMT, PCYT2, SLC50A1, FRMPD4, HID1, PPP1R7, VTA1, AC243773.2, ENSG00000213189, ENSG00000249028, PRPF38A, ENSG00000236508, IRX2, GNPTG, ENSG00000245322, ENSA, KRT18P41, ZNF10, LAS1L, MIR4507, CHAC2,
LRRC46, ENSG00000228404, HOXC-AS2, ENSG00000224407, RABEP1, ENSG00000254708, UQCRH, AL356489.2, PPM1J
